Organism: Danio rerio
Source: Gene Ontology annotations
Aspect: biological process
Evidence codes: IBA biological aspect of ancestor; IEA electronic annotation

Genes annotated directly (2):
- ncaph2 (non-SMC condensin II complex, subunit H2): involved in, IBA
- tex14 (testis expressed 14, intercellular bridge forming factor): involved in, IEA

GO term: mitotic sister chromatid separation
The process in which sister chromatids are physically detached from each other during mitosis.
Identifier: GO:0051306
Synonyms: mitotic sister chromatid resolution; sister chromatid separation during mitosis
Parent terms: is a chromosome separation; is a mitotic cell cycle process; part of mitotic sister chromatid segregation
